Organism: Homo sapiens
Source: Harmonizome dataset DISEASES Text-mining Gene-Disease Association Evidence Scores
Set type: disease
Association: gene-disease associations from automated text-mining of biomedical literature
Measurement: association by text-mining

Genes (90):
- NF2 (NF2, moesin-ezrin-radixin like (MERLIN) tumor suppressor)
- NCMAP (non-compact myelin associated protein)
- PEX5L (peroxisomal biogenesis factor 5 like)
- FKBP4 (FKBP prolyl isomerase 4)
- CRLF1 (cytokine receptor like factor 1)
- BICRA (BRD4 interacting chromatin remodeling complex associated protein)
- KRT84 (keratin 84)
- ADGRL4 (adhesion G protein-coupled receptor L4)
- KRT83 (keratin 83)
- SLC26A11 (solute carrier family 26 member 11)
- FOLH1B (folate hydrolase 1B (pseudogene))
- SLC4A9 (solute carrier family 4 member 9)
- KCNQ4 (potassium voltage-gated channel subfamily Q member 4)
- PDE8A (phosphodiesterase 8A)
- ARMC10 (armadillo repeat containing 10)
- AQP6 (aquaporin 6)
- CST7 (cystatin F)
- RAD54B (RAD54 homolog B)
- CRYBB2 (crystallin beta B2)
- NFIC (nuclear factor I C)
- NFIX (nuclear factor I X)
- NF1 (neurofibromin 1)
- MOCS2 (molybdenum cofactor synthesis 2)
- IGKV1D-42 (immunoglobulin kappa variable 1D-42 (non-functional))
- PDE9A (phosphodiesterase 9A)
- TRPV4 (transient receptor potential cation channel subfamily V member 4)
- TP73 (tumor protein p73)
- CAPN1 (calpain 1)
- BIN2 (bridging integrator 2)
- NCOA1 (nuclear receptor coactivator 1)
- SCGB2A1 (secretoglobin family 2A member 1)
- ARTN (artemin)
- PCNA (proliferating cell nuclear antigen)
- ABCA2 (ATP binding cassette subfamily A member 2)
- SLC26A6 (solute carrier family 26 member 6)
- SPTAN1 (spectrin alpha, non-erythrocytic 1)
- PDE10A (phosphodiesterase 10A)
- ERBB3 (erb-b2 receptor tyrosine kinase 3)
- CCNH (cyclin H)
- ERBB2 (erb-b2 receptor tyrosine kinase 2)
- EPOR (erythropoietin receptor)
- GDNF (glial cell derived neurotrophic factor)
- CD274 (CD274 molecule)
- COCH (cochlin)
- PGR (progesterone receptor)
- SSTR3 (somatostatin receptor 3)
- AQP2 (aquaporin 2)
- E2F5 (E2F transcription factor 5)
- NGFR (nerve growth factor receptor)
- MDM4 (MDM4 regulator of p53)
- NRTN (neurturin)
- RPIA (ribose 5-phosphate isomerase A)
- EGFR (epidermal growth factor receptor)
- DNTT (DNA nucleotidylexotransferase)
- COL4A4 (collagen type IV alpha 4 chain)
- FGA (fibrinogen alpha chain)
- SLC12A1 (solute carrier family 12 member 1)
- GSTM3 (glutathione S-transferase mu 3)
- SSTR1 (somatostatin receptor 1)
- RHOB (ras homolog family member B)
- CD44 (CD44 molecule (IN blood group))
- SETD1A (SET domain containing 1A, histone lysine methyltransferase)
- ALAD (aminolevulinate dehydratase)
- CCND1 (cyclin D1)
- OR10K1 (olfactory receptor family 10 subfamily K member 1)
- PTPRC (protein tyrosine phosphatase receptor type C)
- NMT1 (N-myristoyltransferase 1)
- SIK1 (salt inducible kinase 1)
- SULT1A1 (sulfotransferase family 1A member 1)
- PRRC2A (proline rich coiled-coil 2A)
- HBA1 (hemoglobin subunit alpha 1)
- IFT122 (intraflagellar transport 122)
- CD79B (CD79b molecule)
- NID1 (nidogen 1)
- HBA2 (hemoglobin subunit alpha 2)
- PDE4D (phosphodiesterase 4D)
- AQP3 (aquaporin 3 (Gill blood group))
- NPPC (natriuretic peptide C)
- NRG1 (neuregulin 1)
- NGF (nerve growth factor)
- AQP4 (aquaporin 4)
- EDN3 (endothelin 3)
- ERCC4 (ERCC excision repair 4, endonuclease catalytic subunit)
- ANXA5 (annexin A5)
- PER3 (period circadian regulator 3)
- CCNA2 (cyclin A2)
- MTOR (mechanistic target of rapamycin kinase)
- ERCC5 (ERCC excision repair 5, endonuclease)
- CHEK2 (checkpoint kinase 2)
- FLCN (folliculin)

Gene set: acoustic neuroma
